microRNA set: histone deacetylase complex
Species: Mus musculus
Database: miEAA, miRPathDB GO Cellular component mature

microRNAs (1):
mmu-miR-2861
